# oligopeptide transmembrane transporter activity (GO:0035673)

Organism: Mus musculus
Source: miEAA, GO Annotations indirect mature

microRNAs (1):
- mmu-miR-698-3p
